# regulation of postsynaptic cytosolic calcium ion concentration

Organism: Homo sapiens
Source: miEAA, miRPathDB GO Biological process mature

microRNAs (3):
hsa-miR-195-5p hsa-miR-154-5p hsa-miR-494-3p
